# CLIP4

Organism: Homo sapiens
Source: miEAA, NPInter mature

microRNAs (125):
- hsa-miR-106a-3p
- hsa-miR-106b-3p
- hsa-miR-122-3p
- hsa-miR-1238-3p
- hsa-miR-1252-5p
- hsa-miR-125b-2-3p
- hsa-miR-126-3p
- hsa-miR-127-3p
- hsa-miR-135a-5p
- hsa-miR-135b-3p
- hsa-miR-139-3p
- hsa-miR-142-3p
- hsa-miR-148a-3p
- hsa-miR-148b-3p
- hsa-miR-152-3p
- hsa-miR-16-1-3p
- hsa-miR-17-3p
- hsa-miR-183-3p
- hsa-miR-1915-3p
- hsa-miR-194-5p
- hsa-miR-1972
- hsa-miR-19a-3p
- hsa-miR-19b-1-5p
- hsa-miR-2053
- hsa-miR-20a-3p
- hsa-miR-20b-3p
- hsa-miR-21-3p
- hsa-miR-2116-3p
- hsa-miR-214-3p
- hsa-miR-22-3p
- hsa-miR-2276-3p
- hsa-miR-27a-3p
- hsa-miR-27b-3p
- hsa-miR-302a-3p
- hsa-miR-302b-3p
- hsa-miR-302c-3p
- hsa-miR-302d-3p
- hsa-miR-302e
- hsa-miR-3065-3p
- hsa-miR-30a-3p
- hsa-miR-30b-3p
- hsa-miR-30c-1-3p
- hsa-miR-30d-3p
- hsa-miR-30e-3p
- hsa-miR-3115
- hsa-miR-3117-3p
- hsa-miR-3128
- hsa-miR-3136-5p
- hsa-miR-3137
- hsa-miR-3140-3p
- hsa-miR-3142
- hsa-miR-3149
- hsa-miR-3152-3p
- hsa-miR-3164
- hsa-miR-3171
- hsa-miR-320a-3p
- hsa-miR-320b
- hsa-miR-320c
- hsa-miR-320d
- hsa-miR-323b-3p
- hsa-miR-33a-3p
- hsa-miR-34b-3p
- hsa-miR-362-3p
- hsa-miR-372-3p
- hsa-miR-373-3p
- hsa-miR-382-3p
- hsa-miR-412-3p
- hsa-miR-4260
- hsa-miR-4277
- hsa-miR-4300
- hsa-miR-4314
- hsa-miR-4317
- hsa-miR-4328
- hsa-miR-448
- hsa-miR-489-3p
- hsa-miR-492
- hsa-miR-499a-3p
- hsa-miR-513b-5p
- hsa-miR-518a-3p
- hsa-miR-519a-3p
- hsa-miR-519b-3p
- hsa-miR-519c-3p
- hsa-miR-519d-3p
- hsa-miR-520a-3p
- hsa-miR-520b-3p
- hsa-miR-520c-3p
- hsa-miR-520d-3p
- hsa-miR-520e-3p
- hsa-miR-520f-3p
- hsa-miR-520g-3p
- hsa-miR-524-3p
- hsa-miR-526b-3p
- hsa-miR-527
- hsa-miR-545-3p
- hsa-miR-548a-5p
- hsa-miR-548b-3p
- hsa-miR-548c-3p
- hsa-miR-548d-3p
- hsa-miR-548h-5p
- hsa-miR-548i
- hsa-miR-548j-5p
- hsa-miR-548p
- hsa-miR-548t-5p
- hsa-miR-548w
- hsa-miR-556-3p
- hsa-miR-559
- hsa-miR-570-3p
- hsa-miR-574-3p
- hsa-miR-577
- hsa-miR-582-3p
- hsa-miR-583
- hsa-miR-590-3p
- hsa-miR-592
- hsa-miR-599
- hsa-miR-619-3p
- hsa-miR-633
- hsa-miR-646
- hsa-miR-650
- hsa-miR-664a-3p
- hsa-miR-665
- hsa-miR-675-3p
- hsa-miR-761
- hsa-miR-93-3p
- hsa-miR-944
- hsa-miR-96-3p
